# PVV

Organism: Caenorhabditis elegans
Source: WormBase anatomy annotations

Neuron class of one male-specific motor neuron, ventral cord.

Genes expressed here (4):
- cho-1 (High-affinity choline transporter 1): WBPaper00049020
- eat-4 (Major facilitator superfamily (MFS) profile domain-containing protein;putative vesicular glutamate transporter eat-4): WBPaper00045644; WBPaper00060815
- mab-5 (Homeobox protein mab-5): WBPaper00001798
- unc-17 (Vesicular acetylcholine transporter unc-17): WBPaper00049020

Identifier: WBbt:0004068
Parent terms: is a interneuron; is a preanal ganglion neuron; is a male-specific
